Set: 17873912-Table1
Species: Homo sapiens
Database: Harmonizome dataset GeneSigDB Published Gene Signatures
Study: PMID:17873912
Link: http://genesigdb.org/genesigdb/signaturedetail.jsp?signatureId=17873912-Table1
Set type: PubMedID
Association: gene-PubMedID associations by PubMedID of publication reporting gene signature
Measurement: association by data aggregation

Genes (52):
- AKAP4 (A-kinase anchoring protein 4)
- ALX4 (ALX homeobox 4)
- ASAH1 (N-acylsphingosine amidohydrolase 1)
- BMP5 (bone morphogenetic protein 5)
- CCN2 (cellular communication network factor 2)
- CP (ceruloplasmin)
- CYREN (cell cycle regulator of NHEJ)
- DCN (decorin)
- DUSP1 (dual specificity phosphatase 1)
- ENPP1 (ectonucleotide pyrophosphatase/phosphodiesterase 1)
- FMO1 (flavin containing dimethylaniline monoxygenase 1)
- FOXD1 (forkhead box D1)
- GADD45A (growth arrest and DNA damage inducible alpha)
- GLI1 (GLI family zinc finger 1)
- GPCPD1 (glycerophosphocholine phosphodiesterase 1)
- GRB14 (growth factor receptor bound protein 14)
- HEBP2 (heme binding protein 2)
- HES1 (hes family bHLH transcription factor 1)
- HHIP (hedgehog interacting protein)
- IGFBP3 (insulin like growth factor binding protein 3)
- IGFBP4 (insulin like growth factor binding protein 4)
- IGFBP7 (insulin like growth factor binding protein 7)
- INMT (indolethylamine N-methyltransferase)
- KLF4 (KLF transcription factor 4)
- MFAP3L (microfibril associated protein 3 like)
- MGP (matrix Gla protein)
- MUSTN1 (musculoskeletal, embryonic nuclear protein 1)
- NFE2L2 (NFE2 like bZIP transcription factor 2)
- NGLY1 (N-glycanase 1)
- NID1 (nidogen 1)
- NKX2-5 (NK2 homeobox 5)
- PENK (proenkephalin)
- PI16 (peptidase inhibitor 16)
- PLPP3 (phospholipid phosphatase 3)
- PMP22 (peripheral myelin protein 22)
- POMC (proopiomelanocortin)
- PTCH1 (patched 1)
- PTK7 (protein tyrosine kinase 7 (inactive))
- RAD51B (RAD51 paralog B)
- SELENOP (selenoprotein P)
- SGMS2 (sphingomyelin synthase 2)
- SLC27A3 (solute carrier family 27 member 3)
- SLC35E3 (solute carrier family 35 member E3)
- SLC6A6 (solute carrier family 6 member 6)
- SOSTDC1 (sclerostin domain containing 1)
- SPRY1 (sprouty RTK signaling antagonist 1)
- TEK (TEK receptor tyrosine kinase)
- THBD (thrombomodulin)
- TRIM10 (tripartite motif containing 10)
- TSC22D3 (TSC22 domain family member 3)
- TSPAN5 (tetraspanin 5)
- TWIST2 (twist family bHLH transcription factor 2)
